microRNA set: CUAAGGA
Species: Homo sapiens
Database: miEAA, miRBase Seed family mature

microRNAs (1):
hsa-miR-4521
